intrinsic cardiomyopathy
Homo sapiens, Harmonizome dataset DISEASES Curated Gene-Disease Association Evidence Scores

A cardiomyopathy that is characterized as weakness in the muscle of the heart that is not due to an identifiable external cause. (Human Disease Ontology, DOID_0060036)

Set type: disease
Association: gene-disease associations by integrating evidence from manual literature curation
Measurement: association by literature curation

Genes (47):
TNNT2, SCN5A, TAFAZZIN, PLN, LAMA4, NEXN, MYH7, DSC2, ACTC1, TNNC1, CRYAB, PKP2, DSP, TNNI3, MYL2, TPM1, EYA4, DSG2, VCL, TMPO, ACTN2, DES, MYPN, MYBPC3, PRKAG2,
BAG3, MYH6, ABCC9, TGFB3, RYR2, PSEN1, RBM20, PSEN2, LMNA, MYOZ2, CALR3, ANKRD1, TTN, SGCD, MYL3, TCAP, TMEM43, JPH2, DMD, JUP, CSRP3, LDB3
